Organism: Homo sapiens
Source: Harmonizome dataset TargetScan Predicted Nonconserved microRNA Targets
Set type: microRNA
Association: target gene-microRNA associations predicted using nonconserved miRNA seed sequences
Measurement: association by computational motif search

Genes (226):
CLN5, MAN1A2, SLC2A12, CCN3, TMEM67, CCR1, PROM2, TMEM220, LDHAL6A, TC2N, TMEM135, SUMO1, ZNF488, TMSB15A, ERMN, CYP27C1, ZFX, PALS1, CHODL, OLFM4, SLC25A13, AMN1, SREK1, CCDC3, TBCC,
NFYB, DCAF4L2, SCD5, COL12A1, DAPK1, SLC6A15, SSX3, SSX4, SSX2, SSX2B, SSX7, MARCKS, SSX1, ZNF189, ARHGEF10, ITGA9, SLC26A6, CHD6, SEC14L4, ARL17A, SSX4B, TRIM27, FCGR1A, PPARA, AADACL3,
SEPTIN8, AIFM2, MID1, BBS10, JDP2, TTLL6, MTNAP1, CDC27, SLCO5A1, ADAP2, MAPK9, WDR3, PRPH2, P2RX1, STAT2, DCAF8, JAZF1, RCHY1, SLC35E1, ADARB1, MRPL35, LIPA, CASP10, GAREM1, ZNF148,
ARPP21, MDP1, IFT57, SEPSECS, RNASEH2B, NEDD8-MDP1, NPHS1, ASPH, ZNF674, SMYD1, CST3, TIPRL, TEKT4P2, RAI2, CRNKL1, NEFM, ZFP42, ZNF654, PCDH11X, RBP1, MICAL2, PLK2, BSPRY, MGAT1, EXOC5,
MRPS27, RPE, NIFK, PSMD11, ZNF800, ZIC1, SLC35F6, MYBL2, RNF14, ACTR2, PHF13, FLYWCH1, TMEM169, SATB1, CRYBG1, TBC1D23, PYHIN1, CLEC4D, NAA16, UST, FSAF1, ALDH18A1, CRISP2, DDX20, FBN2,
CTTN, SLC7A14, S100PBP, RNF10, STAU2, TOMM40L, FUNDC2, TIMELESS, USP48, CYP39A1, TMEM170B, RAD21, AKT3, SETD3, HDHD2, ABHD18, CFAP263, RASSF5, KBTBD8, ARHGEF15, TRIM5, MTMR7, PRR23C, DISC1, ADGRE1,
C8orf33, TMEM41B, NOTO, NFX1, SLC35F3, ENPP4, DST, ALDH1L2, PPDPFL, ADIPOQ, ABHD3, HOXC13, AMDHD1, ZNF708, SVOPL, HLA-DQA2, PRR11, MITF, HEY1, ELMO1, RCOR3, PTGDR2, MYO3B, YTHDC2, ASPNAT,
LMOD3, GPR65, GTF2H1, PDE4C, NQO1, ADAMTS9, MAB21L1, AFG3L2, SELE, CCR9, ATF7IP2, PNLIPRP1, SETX, GIPR, SERTAD2, C16orf54, XPO4, ODAPH, MMEL1, PSMA5, TSPAN32, MTCL2, ADCY7, DCLK3, KCNT2,
ZNF844, PMAIP1, SMIM13, DGKB, SEMA5A, GAPVD1, AHNAK, CEP19, OTULIN, ZPBP2, ITGB3BP, LRR1, IL25, LYPD5, SUMF1, ANKRD27, TP53RK, NUDT13, KCNQ5, HES2, TMEM213, SEMA3D, ASCC3, FAM120C, RPRD1B,
RNFT2

Set: hsa-miR-502-3p
Link: http://www.targetscan.org/cgi-bin/targetscan/vert_70/targetscan.cgi?mirg=hsa-miR-502-3p
